PSORS1C2 (Homo sapiens): relations recorded in curated interaction databases

PSORS1C2 interacts with AGR2 (IntAct/BioGRID) [PMID 32296183]; AP1B1 (IntAct/BioGRID) [PMID 32296183]; AP2B1 (IntAct/BioGRID) [PMID 32296183]; BANP (IntAct/BioGRID) [PMID 32296183]; CEP70 (IntAct/BioGRID) [PMID 32296183]; ERICH2 (IntAct/BioGRID) [PMID 32296183]; EVPL (HPRD) [PMID 8999895]; GUCA1C (IntAct/BioGRID) [PMID 32296183]; HMG20A (IntAct/BioGRID) [PMID 32296183]; HOMER3 (IntAct/BioGRID) [PMID 32296183]; LHX3 (IntAct/BioGRID) [PMID 32296183]; MED20 (IntAct/BioGRID) [PMID 32296183]; MEIS3 (IntAct/BioGRID) [PMID 32296183]; MICAL1 (BioGRID) [PMID 33961781]; MYL2 (IntAct/BioGRID) [PMID 32296183]; MYL7 (IntAct/BioGRID) [PMID 32296183]; NCKIPSD (IntAct/BioGRID) [PMID 32296183]; PAX6 (IntAct/BioGRID) [PMID 32296183]; PEX19 (IntAct/BioGRID) [PMID 32296183]; REL (IntAct/BioGRID) [PMID 32296183]; RTRAF (IntAct/BioGRID) [PMID 32296183]; SERTAD1 (IntAct/BioGRID) [PMID 32296183]; SGTA (IntAct/BioGRID) [PMID 32296183]; SGTB (IntAct/BioGRID) [PMID 32296183]; TTC23 (IntAct/BioGRID) [PMID 32296183].
PSORS1C2 interacts with UBQLN1 (IntAct/BioGRID) [PMID 32296183]; UBQLN2 (IntAct/BioGRID) [PMID 32296183]; VASP (IntAct/BioGRID) [PMID 32296183].